ATP-binding cassette transporter (ABCA)
Therapeutic Target Database, clinical trial target

Class: ABC transporter

Drugs by highest clinical status
Phase 2: LIM-0705 (activator)
